Organism: Homo sapiens
Source: GenCC gene-disease validity submissions

Genes (3):
- CCDC8 (coiled-coil domain containing 8 subunit of 3M complex): supportive (autosomal recessive, Orphanet) PMID:20301654 PMID:21737058
- CUL7 (cullin 7): supportive (autosomal recessive, Orphanet) PMID:20301654
- OBSL1 (obscurin like cytoskeletal adaptor 1): supportive (autosomal recessive, Orphanet) PMID:20301654

Disease: 3-M syndrome
Identifier: MONDO:0007477
